Organism: Danio rerio
Source: Alliance of Genome Resources curated wild-type expression
Aspect: zebrafish anatomy

Genes expressed here (4):
- dlx5a (distal-less homeobox 5a): (Segmentation:20-25 somites, RNA in situ) PMID:17258191
- bmp4 (bone morphogenetic protein 4): (Segmentation:20-25 somites, RNA in situ) PMID:27747403
- sp9 (sp9 transcription factor): (Segmentation:20-25 somites, RNA in situ) PMID:17258191
- fgf24 (fibroblast growth factor 24): (Segmentation:20-25 somites, RNA in situ) PMID:17258191

Structure: presumptive median fin fold
Stripe of tissue fated to become the median fin fold.
Identifier: ZFA:0005102
Parent terms: is a presumptive structure
